Organism: Homo sapiens
Source: SignatureDB (Staudt laboratory)

Genes (7):
- CD74
- HLA-DMA
- HLA-DPA1
- HLA-DPB1
- HLA-DQB1
- HLA-DRA
- HLA-DRB1

Set: MHC CLASSII NODE528
